GO term: regulation of extracellular matrix disassembly
Species: Canis lupus familiaris
Database: Gene Ontology annotations
Description: Any process that modulates the rate, frequency or extent of extracellular matrix disassembly. Extracellular matrix disassembly is a process that results in the breakdown of the extracellular matrix.
Identifier: GO:0010715
Synonyms: regulation of extracellular matrix breakdown; regulation of extracellular matrix degradation
Parent terms: is a regulation of extracellular matrix organization
Regulates: regulates extracellular matrix disassembly
Child terms with annotated genes: negative regulation of extracellular matrix disassembly (3); positive regulation of extracellular matrix disassembly (4)
Aspect: biological process
Evidence codes: IEA electronic annotation

Genes annotated directly (2):
- DDR2 (discoidin domain receptor tyrosine kinase 2): involved in, IEA
- DDR1 (discoidin domain receptor tyrosine kinase 1): involved in, IEA

Further genes annotated to more specific terms (6):
FAP, IL6, PDPN, RECK, TGFB2, TIMP3
